Organism: Homo sapiens
Source: Harmonizome dataset GO Biological Process Annotations 2023
Set type: biological process
Association: gene-biological process associations from curated gene annotations
Measurement: association by literature curation

Genes (34):
ABCA2, ABCA7, ABCG1, APEX1, APOE, BIN1, CASP3, CHRNA7, CLU, EFNA1, EPHA4, GGA3, GSAP, GSK3A, IFNG, IFNGR1, IGF1, LRRTM3, NTRK2, PICALM, PIN1, PRNP, PSG1, RELA, ROCK1,
ROCK2, RTN1, RTN2, RTN3, RTN4, SLC2A13, SORL1, TMED10, TNF

Set: regulation of amyloid-beta formation
Any process that modulates the frequency, rate or extent of beta-amyloid formation. (Gene Ontology, GO_1902003)
Link: http://amigo.geneontology.org/amigo/term/GO_1902003
